Organism: Homo sapiens
Source: Harmonizome dataset GO Biological Process Annotations 2025
Set type: biological process
Association: gene-biological process associations from curated gene annotations
Measurement: association by literature curation

Genes (207):
NEUROD6, GBA1, TBC1D23, MICALL2, NEUROD1, CNTN4, PPP1R12B, RAPGEF2, CDC42, UHMK1, NTRK1, OLIG2, NPY, EPHA4, EPHB1, HDGFL3, NCKAP1, PTPRG, BLOC1S4, ARHGEF7, DOCK7, VRK1, ATCAY, SAMD14, NTF4,
MGARP, STMN4, MAPT, PQBP1, LRP12, ERCC6, PLXNA1, EPB41L3, ZPR1, TAOK3, GPM6A, MNX1, STX3, PPP1R9A, CDNF, BLOC1S5, ALS2, RAB11A, ADGRF1, SH3GL2, ARC, CAMSAP1, TBC1D24, NEUROD2, LRRK2,
PTPRZ1, STMN2, OLIG3, GRXCR1, EHD1, FRY, BICDL1, NMNAT2, EPHA8, OPHN1, WNT7A, LYN, POU4F1, PLXNA3, ARHGAP35, MAP1S, GPRIN2, BHLHE23, PPP1R12C, ZNF365, TRIO, BLOC1S6, NYAP1, ZFYVE27, NEDD4,
SHANK3, SHANK1, UBB, TNIK, SNAPIN, CNTNAP1, PPP1R12A, NEUROG1, NEUROG3, PRMT1, EPHB2, MAPK8IP3, MANF, MAP1B, ADCYAP1, ATOH7, HMGB1, SRGAP2, FLRT3, PPP1R9B, NEDD4L, BTG2, LLGL1, TMEM108, USH1C,
RAB35, MYOC, TOR1A, TNXB, ATP7A, UNC5A, MINK1, SGK1, OMG, GDNF, RAB6B, ATXN10, PTPRK, TUNAR, GPRIN3, GPRIN1, AGER, CDK16, VPS13B, NGF, DICER1, PTPRM, ZNF335, WASL, BDNF,
BHLHA15, PRDM12, BMP7, PTPRU, CNTNAP2, CAMSAP2, PACSIN1, NTF3, STMN1, NYAP2, MICALL1, BLOC1S3, APOE, MAP7D2, NEFH, RAB13, MYO16, SLC25A46, ULK1, ADGRV1, CDK5, GAS7, STMN3, LGI1, OLIG1,
EPHB3, PKN1, IFT88, VAPA, NCKAP1L, NRTN, SVBP, ATOH1, KIF20B, CDH23, RASGRF1, DNM2, DOCK10, PTPRT, BHLHE22, ROCK1, KLK8, DBNL, TSKU, SLC9A7, CTTN, LINC02762, RYK, PLP1, WHRN,
DAB2IP, CTNND2, IL6, MAP4, LAMB1, NCDN, NLGN1, RB1, L1CAM, APP, BLOC1S1, DIP2A, PLXNB1, GRM7, DTNBP1, NRXN1, ATP9A, CDK5R1, GPM6B, FRYL, NEUROD4, MAP4K4, GSK3B, VASH2, NEUROG2,
SHTN1, PTEN, METAP2, ANKRD27, MARK2, RAB6A, BLOC1S2

Set: neuron projection development
The process whose specific outcome is the progression of a neuron projection over time, from its formation to the mature structure. A neuron projection is any process extending from a neural cell, such as axons or dendrites (collectively called neurites). (Gene Ontology, GO_0031175)
Link: http://amigo.geneontology.org/amigo/term/GO:0031175
